micturition
Mus musculus, Gene Ontology annotations

The regulation of body fluids process in which parasympathetic nerves stimulate the bladder wall muscle to contract and expel urine from the body.

Identifier: GO:0060073
Synonyms: urination; urine voiding
Parent terms: is a renal system process; is a excretion
Child terms with annotated genes: smooth muscle contraction involved in micturition (5); synaptic transmission involved in micturition (4)
Aspect: biological process
Evidence codes: IEA electronic annotation; IMP mutant phenotype; ISO sequence orthology

Genes annotated directly (6):
- Kcnma1 (potassium large conductance calcium-activated channel, subfamily M, alpha member 1): acts upstream of or within, IMP PMID:15184377 | involved in, ISO
- Ptger2 (prostaglandin E receptor 2 (subtype EP2)): involved in, ISO; IEA
- Scn11a (sodium channel, voltage-gated, type XI, alpha): involved in, IMP PMID:19146922
- Umod (uromodulin): acts upstream of or within, IMP PMID:19214995
- Psap (prosaposin): acts upstream of or within, IMP PMID:11371512
- Ptger1 (prostaglandin E receptor 1 (subtype EP1)): involved in, ISO; IEA

Further genes annotated to more specific terms (8):
Cacna1c, Chrna3, Chrna7, Chrnb2, Chrnb4, Ptger3, Tacr1, Trpv1
